Organism: Homo sapiens
Source: Enrichr library PheWeb 2019
Set type: genes mapped to variants associated with a trait
Resource: http://pheweb.sph.umich.edu/

Genes (19):
- ADAMTS6 (ADAM metallopeptidase with thrombospondin type 1 motif 6)
- BEND3 (BEN domain containing 3)
- CEMIP2 (cell migration inducing hyaluronidase 2)
- CFAP299 (cilia and flagella associated protein 299)
- CTIF (cap binding complex dependent translation initiation factor)
- CYTL1 (cytokine like 1)
- IL31RA (interleukin 31 receptor A)
- LARGE1 (LARGE xylosyl- and glucuronyltransferase 1)
- LINC02872 (long independently transcribed non-coding RNA 2872)
- MACROD2 (mono-ADP ribosylhydrolase 2)
- OR1S1 (olfactory receptor family 1 subfamily S member 1)
- OR1S2 (olfactory receptor family 1 subfamily S member 2)
- OR9Q1 (olfactory receptor family 9 subfamily Q member 1)
- OR9Q2 (olfactory receptor family 9 subfamily Q member 2)
- OSM (oncostatin M)
- PLXNA1 (plexin A1)
- RBM19 (RNA binding motif protein 19)
- SOX4 (SRY-box transcription factor 4)
- ZNF507 (zinc finger protein 507)

Gene set: Other cerebral degenerations
